Organism: Homo sapiens
Source: ChEA3 tissue library, lung
Content: genes co-expressed with the factor in samples of this tissue

Co-expressed genes (300):
GPR149, CYP26A1, FOXE1, AVPR1B, RPSAP34, RP11-613E4.5, SACK1C, MIOXP1, MARVELD2, BPIFB6, RP11-268I9.4, MAPKAPK5P1, TMEM174, P2RY10BP, FETUB, B3GALNT2P1, KRT125P, KLK15, RP11-59D5__B.3, FABP3P2, SLC9A2, CPNE6, IQCF4P, RAD54L2, TRIM60P15,
CICP13, SNX18P4, RP11-104H15.12, C16orf78, ZNF646P1, RP11-447G11.1, DSPP, OR2AP1, GUCY2F, THEMIS3P, OR51L1, ABCD1P2, UQCRC2P1, VN1R36P, DUX4L33, RP11-288D15.1, DUX4L34, RP11-959I15.1, SPATA31D5P, FNDC7, OR6C3, AC005255.6, OR7E160P, RP11-366M4.19, PDHA2,
RP11-402P6.2, OR8K4P, RP11-534I8.1, SSX8P, FMO10P, FATE1, SLC22A12, LIPT1P1, CST9, MED15P8, RP11-501H19.2, DNAJB8, MTND1P28, GFRA4, RP11-342M1.6, GLUD1P9, OR5T3, AP000403.3, OR2T6, HIRAP1, RP11-314A15.3, VN2R3P, FOLH1B, ZNF479, RP11-88L20.1,
USP17L27, USP17L28, USP17L29, USP17L30, HSD3BP2, LYPLA1P1, RP11-101E19.8, MAGEE2, MAPK6P4, RP11-344N17.11, SAGE3P, RP11-282M24.1, AC090954.5, RP11-560G2.2, C11orf40, RPSAP68, C1QL1P1, RP11-179G8.1, RP11-768G3.1, KRTAP25-1, RP11-534P19.1, RP11-626K17.5, CH17-184J24.1, NDUFS5P4, AC136352.1,
SNX18P5, PATE1, PCNAP1, ABHD17AP9, MARK2P13, FTHL17, RP11-16P20.2, CTC-499B15.1, RP4-591B8.3, OR11H2, MAPRE1P3, MTND3P13, GSX1, PIGPP4, SLC20A1P3, BTF3P14, RP11-168P6.2, RP11-344N17.9, RP11-399F4.1, KCTD9P6, RP11-182E14.1, PRR35, LONRF2P2, CKS1BP5, OR6B3,
REXO1L3P, ZNF541, CTD-2613O8.1, KYNUP2, OPN1MW3, ABCB10P3, OR4F7P, RP11-382M14.1, SLC34A1, FAM8A6P, RP3-431A14.4, CROCCP1, FAM24A, USP49, ACTL9, RP11-468N14.5, CT47B1, RPL32P35, OR2F2, CNTN2, NLGN3, PCBP2P3, SYT14, OR4K15, IFNA16,
SPATA31F2P, PGBD5, AC018880.1, RP11-126O22.9, ITIH6, AHDC1, USP17L4, PRLHR, RP11-309P22.1, RP11-1042B17.2, AC018892.9, MRPS15P1, MROH4P, TRIM45, PSKH2, OTOG, GOLGA8EP, GAS2L1P1, PAK3, RPGRIP1, PRAMEF15, FAM166AP6, HNRNPA1P9, CNGB3, OR13A1,
DEFB132, PRAMEF34P, C1QBPP1, WNT3, OR8K5, AC092638.1, AC012493.1, PPIAP17, USP17L24, USP17L25, USP17L26, CTD-2533G20.1, RP11-365D23.4, KRT8P26, TMEM89, TMPRSS11GP, RPL35P6, FEM1AP2, NUTF2P7, ZNF100, AQP12B, ERCC4, SUPT20HL2, GARIN3, PSG3,
RP1-20N18.10, OR5B19P, OR52N3P, OR5H1, OR10G6, RP11-433P17.1, ARL2BPP8, ZNF299P, STRCP1, CTA-292E10.7, RP11-667M19.5, TRIM64DP, RNF152P1, OR6C4, CEACAMP1, OR2AG1, PGLYRP3, NEUROD1, RP11-380I10.3, CICP20, RP11-390F10.3, TUBB4BP5, ZNF114P1, DDX4, RP11-684B2.5,
RP11-326A19.2, NPAP1P6, GUCY2GP, FAM90A18, FAM90A19, MEGF10, AC073055.2, CHST5, SBF1P1, PAX5, GOLGA6D, CH507-254M2.5, CTD-2014B16.1, MTND4P27, NTRK2, WBP1LP11, NODAL, SPRR2B, GSTA1, RPL9P15, IL17REL, OR2T12, SPATA31A6, FTLP13, RP11-529A4.15,
FGF8, RP11-696L21.2, BRS3, OR10G4, CACNG2, PCNPP2, OR14C36, PRAMEF22, FAM47A, NAMPTP2, CT47A12, RP5-998G20.1, RP11-445P17.5, RP11-93O17.2, RP11-372K20.1, NMD3, RP11-113I24.1, OR4K16P, POM121L3P, RPL5P27, XXBAC-BPG111L9.8, C1DP3, RP11-589N15.1, GRIN2A, OR4L1,
RP11-192B18.1, OR5B3, KIAA1210, EI24P3, TRPM4, MTND1P24, GPR85, OR6C1, TRIM53AP, RNASE10, SRCIN1, TIAL1, AL513523.1, AL513523.2, TRIM43, OR4A4P, AGGF1P3, ADGRA1, MYOG, KRT18P54, NATP, RP11-955H22.4, UMODL1, RPL19P18, RP11-380D15.2

Transcription factor: NR5A1 (nuclear receptor subfamily 5 group A member 1)
